# ZNF845 (zinc finger protein 845)

Organism: Homo sapiens
Source: DoRothEA, low-confidence levels D and E
Confidence scale: A (highest, curated) to E (lowest, predicted from motifs or co-expression)

Confidence E, positive mode of regulation (240):
ABRAXAS2, ADNP, AGGF1, AIRIM, AKAP10, ANKRD49, AP3M1, APC, API5, APPL1, ASB7, ASNSD1, ASTE1, ASXL2, BBS10, BBS12, BRAP, BROX, BTF3L4, C21orf91, C3orf38, C5orf22, C6orf120, C6orf62, CARD6,
CBLL1, CCDC43, CDC23, CDC40, CDK19, CDKN2AIP, CEP76, CHAMP1, CNOT7, CNOT8, COIL, COMMD8, CPSF3, CRNKL1, CSTF1, CTR9, CUL2, CYB5R4, DBR1, DBT, DCLRE1C, DCPH1, DDX20, DIS3, DLAT,
DNAJB14, DNAJC14, EIF5, ELF1, ESCO1, ETAA1, EXOC8, FASTKD3, FBXL3, FBXO28, FBXO45, GATC, GCC1, GMEB1, GOLGA5, GPATCH11, GTF2E1, GTF2H1, GTF3C3, GTF3C4, GTPBP10, HELQ, HOMEZ, IFNAR1, INTS10,
IRAK4, JRKL, KANSL2, KCTD18, KDM5A, KLHL20, KLHL28, KLHL8, KLHL9, LARP7, LLPH, LRATD2, LRIF1, MANEA, MAT2B, MCMBP, METTL18, MFAP3, MIA3, MKKS, MOB1A, MPHOSPH10, MRFAP1L1, MSL2, MTDH,
MTERF1, MTF1, MTIF2, NCBP2, NEMF, NFXL1, NKAPD1, NOA1, NOL11, NOL8, OBI1, PALB2, PANK2, PARP4, PDCL, PDIK1L, PGGT1B, PHAX, PPM1D, PPP1R3D, PPP4R3B, PRDM4, PSEN1, PSMD5, RANBP6,
RBBP5, RESF1, REST, RFWD3, RIMOC1, RNF6, RP2, RPL7L1, SAMD9, SCYL3, SENP1, SIKE1, SLC30A5, SLC30A6, SLU7, SMARCAD1, SMC3, SMCR8, SMG8, SNX2, SNX6, SOCS6, SPAST, SPRTN, SPTY2D1,
TAF5, TASOR, TDP2, TFAM, TFB2M, TFIP11, TGFBR2, TGS1, TIGD2, TMEM184C, TMEM209, TMX1, TOPBP1, TOPORS, TRAPPC8, TRIM4, TRIP11, TRMT5, TRPM7, TSLIG2, TTF1, TXNDC12, TXNDC9, TXNL4B, UPF2,
USF3, USP1, USP8, UTP23, UTP25, VCF1, VCPIP1, VHL, VIRMA, VTA1, WDCP, WDR53, YIPF5, ZBTB24, ZBTB6, ZC3H13, ZKSCAN4, ZNF112, ZNF14, ZNF180, ZNF197, ZNF2, ZNF200, ZNF225, ZNF253,
ZNF260, ZNF267, ZNF277, ZNF28, ZNF317, ZNF322, ZNF350, ZNF398, ZNF416, ZNF420, ZNF430, ZNF468, ZNF480, ZNF486, ZNF510, ZNF518B, ZNF525, ZNF543, ZNF561, ZNF570, ZNF614, ZNF616, ZNF619, ZNF623, ZNF646,
ZNF654, ZNF669, ZNF670, ZNF699, ZNF701, ZNF765, ZNF766, ZNF792, ZNF799, ZNF813, ZNF816, ZNF830, ZNF92, ZSCAN12, ZSCAN29
